cerebral cortex neuron differentiation
Mus musculus, Gene Ontology annotations

The process in which a relatively unspecialized cell acquires specialized features of a neuron residing in the cerebral cortex.

Identifier: GO:0021895
Parent terms: is a forebrain neuron differentiation
Child terms with annotated genes: Cajal-Retzius cell differentiation (1); cerebral cortex GABAergic interneuron differentiation (12); hippocampal interneuron differentiation (2); hippocampal pyramidal neuron differentiation (1)
Aspect: biological process
Evidence codes: IDA direct assay; IEA electronic annotation; IGI genetic interaction; IMP mutant phenotype; ISO sequence orthology

Genes annotated directly (20):
- Emx1 (empty spiracles homeobox 1): acts upstream of or within, IGI with Zfp335 PMID:23178126
- Celf1 (CUGBP, Elav-like family member 1): acts upstream of or within, IDA (occurs in neocortex; has input Elavl4) PMID:32245946; IMP (occurs in cerebral cortex ventricular zone; has input Elavl4) PMID:32245946; IMP (occurs in neocortex; has input Elavl4; has input Elavl4) PMID:32245946; IMP (occurs in neocortex; has input Elavl4) PMID:32245946
- Chd5 (chromodomain helicase DNA binding protein 5): involved in, IMP PMID:23948251
- Pex5 (peroxisomal biogenesis factor 5): acts upstream of or within, IMP (occurs in neocortex; results in acquisition of features of CNS neuron (sensu Vertebrata)) PMID:9288097
- Eomes (eomesodermin): involved in, IDA PMID:18940588
- Sin3a (SIN3 transcription regulator family member A): involved in, IMP PMID:27399968
- D16Ertd472e (DNA segment, Chr 16, ERATO Doi 472, expressed): involved in, IMP PMID:27404227
- Tox (thymocyte selection-associated high mobility group box): involved in, IMP PMID:25527292
- Bloc1s2 (biogenesis of lysosomal organelles complex-1, subunit 2): involved in, IMP PMID:27719760
- Fezf2 (Fez family zinc finger 2): acts upstream of or within, IMP PMID:21338885
- Hprt1 (hypoxanthine phosphoribosyltransferase 1): acts upstream of or within, IMP (occurs in cerebral cortex; results in acquisition of features of dopaminergic neuron) PMID:11297820
- Id4 (inhibitor of DNA binding 4): acts upstream of or within, IMP (occurs in cerebral cortex) PMID:15469968
- Pafah1b1 (platelet-activating factor acetylhydrolase, isoform 1b, subunit 1): involved in, ISO; IEA
- Elavl4 (ELAV like RNA binding protein 4): acts upstream of or within, IDA PMID:32245946; IMP PMID:32245946
- Nkx2-1 (NK2 homeobox 1): acts upstream of or within, IGI with Lhx6 (occurs in cerebral cortex; results in acquisition of features of inhibitory interneuron) PMID:18339674; IMP (occurs in cerebral cortex; results in acquisition of features of inhibitory interneuron) PMID:18339674
- Ophn1 (oligophrenin 1): involved in, IEA; ISO
- Zfp335 (zinc finger protein 335): acts upstream of or within, IGI with Emx1 PMID:23178126; IMP PMID:23178126
- Nr2e1 (nuclear receptor subfamily 2, group E, member 1): acts upstream of or within, IMP (occurs in cortical layer II) PMID:12902391; IMP (occurs in cortical layer III) PMID:12902391; IMP (occurs in barrel cortex) PMID:15950290
- Lhx6 (LIM homeobox protein 6): acts upstream of or within, IGI with Nkx2-1 (occurs in cerebral cortex; results in acquisition of features of inhibitory interneuron) PMID:18339674
- Gdpd5 (glycerophosphodiester phosphodiesterase domain containing 5): acts upstream of or within, IMP (occurs in cerebral cortex; results in acquisition of features of CNS neuron (sensu Vertebrata)) PMID:22951639

Further genes annotated to more specific terms (13):
Caps2, Cntn2, Drd2, Dlx1, Rac3, Arx, Lypd6, Psen1, Rac1, Drd1, Ascl1, Dlx2, Kcnq2
